Set: PRT1
Organism: Saccharomyces cerevisiae
Source: YeastEnrichr library PPI Hubs BioGRID 2018
Set type: interaction partners of the named gene

Genes (98):
ADE13, ADE8, AIM4, ARC18, ARD1, ARL3, ASC1, ATG17, BEM2, BFR1, BRE5, BZW2, CBF5, CDC33, CDC39, CHZ1, CKA1, CKA2, CKB1, CKB2, CRM1, CSE4, CWC22, DED1, DHH1,
DPB2, DSN1, ERB1, ESF2, ESP1, FIN1, FKH2, FUN12, GCD10, GCD11, GIS2, GLE1, HAT1, HCR1, HEM12, HSP104, HYP2, IMG2, KAP122, KAP95, MCA1, MET10, MMS22, NAB2, NAN1,
NFI1, NIP1, PAB1, PCI8, PMP1, PRP46, PRT1, RIC1, RLP7, RPB4, RPG1, RPL16A, RPL18A, RPN1, RPN11, RPS0A, RPS10A, RPS13, RPS22A, RPS28B, RPS5, RPS7B, RPS8A, RRI2, SAM50,
SBP1, SCP160, SSA1, SSB1, SSB2, SUA7, SUI1, SUI2, SUI3, SWH1, TIF11, TIF34, TIF35, TIF4631, TIF5, TIF6, TMA108, TMA46, TRM112, UBP3, ULP1, URN1, YDJ1
